Organism: Saccharomyces cerevisiae
Source: YeastEnrichr library GO Biological Process 2018
Set type: genes annotated to a Gene Ontology biological process

Genes (26):
- CDC45 (DNA replication initiation factor CDC45)
- CDC7 (serine/threonine protein kinase CDC7)
- CTF4 (chromatin-binding protein CTF4)
- DPB11 (protein kinase activating protein DPB11)
- MCM10 (Mcm10p)
- MCM2 (MCM DNA helicase complex subunit MCM2)
- MCM3 (MCM DNA helicase complex subunit MCM3)
- MCM4 (MCM DNA helicase complex subunit MCM4)
- MCM5 (MCM DNA helicase complex subunit MCM5)
- MCM6 (MCM DNA helicase complex subunit MCM6)
- MCM7 (DNA replication licensing factor MCM7)
- MRE11 (MRX complex nuclease subunit)
- MUS81 (Mus81p)
- PIF1 (DNA helicase PIF1)
- POL32 (DNA polymerase delta subunit POL32)
- PSF1 (DNA replication protein PSF1)
- PSF2 (DNA replication protein PSF2)
- PSF3 (DNA replication protein PSF3)
- RAD50 (MRX complex DNA-binding subunit)
- RAD52 (recombinase RAD52)
- SLD2 (Sld2p)
- SLD3 (Sld3p)
- SLD5 (DNA replication protein SLD5)
- SLX4 (Slx4p)
- TAH11 (Tah11p)
- YKU70 (ATP-dependent DNA helicase YKU70)

Gene set: double-strand break repair via break-induced replication (GO:0000727)
